resistance to chemicals: increased (N,N-dimethylsphingosine)
Saccharomyces cerevisiae S288C, Saccharomyces Genome Database phenotype annotations

Parent terms: is a resistance to chemicals: increased

Genes whose perturbation gives this phenotype (2):
- BUL1 (ubiquitin-ubiquitin ligase BUL1): null, classical genetics PMID:15190065
- UBI4 (ubiquitin): null, classical genetics PMID:15190065
